Deafness autosomal recessive 55
Homo sapiens, Enrichr library Rare Diseases GeneRIF Gene Lists

Set type: genes associated with a disease
Resource: https://www.ncbi.nlm.nih.gov/gene/about-generif

Genes (11):
- EPS8 (EGFR pathway substrate 8, signaling adaptor)
- COL4A5 (collagen type IV alpha 5 chain)
- USH2A (usherin)
- OSTM1 (osteoclastogenesis associated transmembrane protein 1)
- LRTOMT (leucine rich transmembrane and O-methyltransferase domain containing)
- SLC26A4 (solute carrier family 26 member 4)
- GJB2 (gap junction protein beta 2)
- WHRN (whirlin)
- CDH23 (cadherin related 23)
- MYO7A (myosin VIIA)
- KCNJ10 (potassium inwardly rectifying channel subfamily J member 10)
